# Solid Pseudopapillary Neoplasm of the Pancreas

Organism: Rattus norvegicus
Source: Rat Genome Database disease ontology annotations
Evidence codes: ISO sequence orthology

This is a low-grade malignant neoplasm that arises from the exocrine pancreas. It is characterized by the presence of uniform cells that form solid and pseudopapillary patterns, cystic changes, and hemorrhage. Perineural invasion, vascular invasion, and invasion into surrounding tissues may be present. It usually presents as an encapsulated, solitary, and lobulated pancreatic mass.

Genes annotated directly (1):
- Ctnnb1 (catenin beta 1): ISO from ClinVar PMID:10347231

Identifier: DOID:9004301
Synonyms: Solid Pseudopapillary Tumor of the Pancreas
Parent terms: is a malignant exocrine pancreas neoplasm
